TG(20:3n6/20:3(5Z,8Z,11Z)/22:2(13Z,16Z))
Homo sapiens, Harmonizome dataset HMDB Metabolites of Enzymes

Link: http://www.hmdb.ca/metabolites/HMDB53799
Set type: metabolite
Association: protein-metabolite associations by manual literature curation
Measurement: association by literature curation

Genes (34):
- APOA1 (apolipoprotein A1)
- APOA4 (apolipoprotein A4)
- APOA5 (apolipoprotein A5)
- APOB (apolipoprotein B)
- APOC3 (apolipoprotein C3)
- APOE (apolipoprotein E)
- CD36 (CD36 molecule (CD36 blood group))
- CEL (carboxyl ester lipase)
- CES1 (carboxylesterase 1)
- CETP (cholesteryl ester transfer protein)
- CPT1A (carnitine palmitoyltransferase 1A)
- CPT1B (carnitine palmitoyltransferase 1B)
- CPT2 (carnitine palmitoyltransferase 2)
- DGAT1 (diacylglycerol O-acyltransferase 1)
- DGAT2 (diacylglycerol O-acyltransferase 2)
- LIPA (lipase A, lysosomal acid type)
- LIPC (lipase C, hepatic type)
- LIPE (lipase E, hormone sensitive type)
- LIPF (lipase F, gastric type)
- LIPG (lipase G, endothelial type)
- LPL (lipoprotein lipase)
- MGLL (monoglyceride lipase)
- MOGAT1 (monoacylglycerol O-acyltransferase 1)
- MOGAT2 (monoacylglycerol O-acyltransferase 2)
- MOGAT3 (monoacylglycerol O-acyltransferase 3)
- MTTP (microsomal triglyceride transfer protein)
- P4HB (prolyl 4-hydroxylase subunit beta)
- PLB1 (phospholipase B1)
- PNLIP (pancreatic lipase)
- PNLIPRP1 (pancreatic lipase related protein 1)
- PNLIPRP2 (pancreatic lipase related protein 2 (gene/pseudogene))
- PNPLA3 (patatin like domain 3, 1-acylglycerol-3-phosphate O-acyltransferase)
- PNPLA4 (patatin like domain 4, phospholipase and triacylglycerol lipase)
- SLC27A1 (solute carrier family 27 member 1)
